Organism: Homo sapiens
Source: Rat Genome Database disease ontology annotations
Evidence codes: IAGP association of genotype and phenotype

Genes annotated directly (2):
- ADGRV1 (adhesion G protein-coupled receptor V1): IAGP from ClinVar PMID:25741868
- SCN1A (sodium voltage-gated channel alpha subunit 1): IAGP from ClinVar PMID:17347258

Disease: familial febrile seizures 1
A familial febrile seizures that has material basis in variation in a region on chromosome 8q13-q21.
Identifier: DOID:0111307
Synonyms: familial febrile convulsions 1; familial seizures 1; FEB1
Parent terms: is a familial febrile seizures
